Transcription factor: ZNF729 (zinc finger protein 729)
Species: Homo sapiens
Database: ChEA3 tissue library, hematopoietic
Content: genes co-expressed with the factor in samples of this tissue

Co-expressed genes (300):
CTD-2285G11.1, ZNF727, RP11-10F11.2, FAM90A2P, AC018735.1, CTD-3233P19.8, CIMAP1C, ACTG1P22, PLP1, SIRT1, RP11-453D16.2, GOLGA6L3P, FAM90A17, ZNF667, YRDCP1, UCK2, SP3, ARHGEF9, BANF1P3, CTC-503J8.2, MTND2P2, GNAI1, YRDCP2, CILK1, WDR19,
LHX3, NMD3P1, RP11-125F14.2, CLEC16A, RP11-546B8.3, API5, DYNC1I1, SNRPCP16, ZNF550, WWC2, EVX2, RP11-356M20.1, C1QL2, CTC-479C5.11, LRP11, RNF7P1, PRODH2, TRPV6, RIGI, AC010153.3, SEPHS1P4, ZNF736P7Y, HMGB1P36, LRSAM1, MYLKP1,
MRPS25, TGS1, AC017078.1, GCSAM, ZC3H8, NOX1, MC1R, HSPD1P16, SPDYE12, ZBTB45, SPIDR, EIF5AP4, RP11-94D20.1, ZNF879, RPL6P30, DDX52, MTND1P32, TULP1, AC127070.1, RP11-208G20.2, AC024937.4, CIAO2AP1, RP5-1061H20.3, ZNF214, ELMO2,
CPS1, DYRK3, FLVCR1, RPS26P43, ENOPH1, AGA, ZC3H12B, SDAD1P1, HSD17B13, PCLO, RPS15AP6, CDK5RAP1, CRACR2A, RPL23AP87, F2RL1, SLC2A5, RP11-498M14.1, CDK7P1, ATP5PDP2, TSEN15, TSNAX, RP11-1053O12.1, RP11-212D19.4, RORC, GOLGA6L4,
CEP89, TRPM6, PSPHP1, RP11-265D20.1, SPATA22, XPO6P1, GK2, KRT16P4, GPR137B, CNDP2, AC024937.6, ZNF849P, FTOP1, AC108448.2, TMEM202, PAM, RP11-72I2.1, IGFBP6, SNRPGP18, RP11-263K19.8, HTR3B, IL24, MUM1, HACD4, RPL5P23,
TMEM216, AK3P3, MCM9, KATNBL1P2, DBF4B, NPM1P37, PCLAF, MBD3L5, FUNDC2, HDAC1P1, API5P1, BRSK2, RP11-378G13.2, TSPY4, SYT10, ZNF181, RP11-312J18.3, RPL29P11, BCLAF3, OR2J1, SLC22A6, TXNP6, TSPY9, VPS26AP1, LGALS16,
TMEM38B, PRAMEF4, FAM76B, RP11-144A16.3, KPTN, REXO1L6P, KRTAP3-3, MTCO3P11, FAM90A13, TTC19, RP11-578F21.4, OFD1P10Y, FAM90A4P, RP11-351I21.6, SPATA31A3, KRTAP19-6, C2orf68, RP11-618M23.1, AK6, RP5-1173I20.1, CFTRP2, FAHD2CP, DNAJC16, RP11-549A6.1, CD200,
AC007325.1, ZNF267, USP17L4, USP17L11, OR8B2, TRIM47, FCF1P7, OPN1LW, RP11-874G11.1, RP11-665C16.8, ZNF333, SNX13, RP11-448N11.2, KRT8P18, PPIAP30, H2BW2, TNFSF4, RBMY1A1, FAM90A9, USP17L9P, BRAP, TPD52, USP17L14P, ZBTB9, TM4SF19,
RNF103-CHMP3, IFNA10, TRIM6-TRIM34, PDE1A, GPR75-ASB3, LACC1, GIP, ZCCHC8, CYCSP45, PNPT1, SETD2, NDUFS2, FANCD2, MUC2, ZNF676, RP11-864N7.1, SMYD5, AC006335.6, YPEL5P1, ZNF260, RBMY1E, PRAMEF11, CTD-2325A15.3, MRS2, VPS35L,
PPIAP14, TRIM51G, CYP4F11, ZNF725P, OR2T2, OR4F4, GOLGA8VP, CTD-2350C19.5, AGPAT4, NR1D2, AC131263.1, CFTRP3, SBNO1, ASLP1, OR2F2, GPR176, ZNF559-ZNF177, RPL10AP5, ARL3, CD38, FAM47C, MYOT, GLYATL1B, RBMY2HP, RP3-344J20.1,
RPS27P12, CTD-3051L14.14, AP000351.13, PRKD2, TSPY12P, RP11-10F11.3, COPS4, RP11-630H24.4, RP11-44K6.5, OR8X1P, RP11-419L9.1, RP11-756P10.1, WASF5P, TLE6, PPP2R2DP1, OR2K2, MIX23, ACYP1, ACTR3P2, RP11-66C24.1, BPIFA1, RP13-75G22.1, PRSS41, ECEL1P3, TMEM232,
RP11-453N18.1, UGT1A4, METAP1, SRPK2, RP11-635O16.1, ZRANB2, OR4A12P, SIGLEC31P, DUX4L51, RP11-598G2.1, MACO1, CUBNP1, C8B, GINS2, NPM1P35, RP11-685B14.3, RARRES2P7, RP11-38C17.1, OR5B19P, AP000347.4, AC004837.3, PIGHP1, OR56A5, SPATA31A1, SCCPDH
